# calcium ion import into sarcoplasmic reticulum

Organism: Rattus norvegicus
Source: Gene Ontology annotations
Aspect: biological process
Evidence codes: IDA direct assay; IEA electronic annotation; ISO sequence orthology; ISS sequence or structural similarity

The directed movement of calcium ions into a sarcoplasmic reticulum.

Genes annotated directly (3):
- Zmpste24 (zinc metallopeptidase STE24): acts upstream of or within, ISO
- Atp2a1 (ATPase sarcoplasmic/endoplasmic reticulum Ca2+ transporting 1): involved in, ISS
- Atp2a2 (ATPase sarcoplasmic/endoplasmic reticulum Ca2+ transporting 2): involved in, IDA (occurs in heart) PMID:9851937; IEA; ISO

Identifier: GO:1990036
Parent terms: is a intracellular transport; is a sarcoplasmic reticulum calcium ion transport
